# SP7 (Sp7 transcription factor)

Organism: Homo sapiens
Source: TFLink, small- and large-scale evidence

Targets (2624):
UNC50, SECISBP2L, ELL, CARM1, ZSCAN30, BZW2, CEP170, SIK2, TFIP11, KIFC3, SMARCC1, MPPE1, SREBF1, PRH1, LZTFL1, NDE1, C1QL1, TATDN1, AGL, KCNC4, RNF150, CRK, PPP1CC, DDX19A, CCP110,
UBIAD1, SLC25A1, PDLIM2, MCAT, CHIT1, ANKRD36, TMEM121, ZBTB21, TENT2, RRP15, WDR25, MYO1B, KDM5B, RFXANK, CCDC175, HOXD8, PDS5A, USE1, RRP1B, HESX1, ZNF585B, CABLES1, GNAS, RALGDS, RPL35A,
XPO5, BTG2, CSNK1D, CRAT, RBFOX2, STK10, TIGD1, SF3B6, RETREG2, NSMCE2, FBXO24, DRG1, SPRY2, GOLGA5, RPS3A, SAMM50, VXN, PSMG4, TOX2, TTC28, MGRN1, UBOX5, RARA, SSTR5, SPRED2,
MAN1C1, PFKP, TFDP2, SOX18, PLEKHG1, REEP5, BCL7C, PPM1H, RASGRP1, ADRA1D, NDUFS3, EIF3K, RELB, NR6A1, MAP3K21, CDCA2, TTC5, PQBP1, ALG1L1P, UBAP1, TLE2, LARP1, NDUFA11, MAP2K1, KLHDC8B,
MTERF3, ACP2, FAM177A1, GOLGA3, CUL4A, C15orf62, ZNF547, GFER, YARS2, RMND5B, EBAG9, AFG2B, TMEM259, EXOC3, ZNF593, CLK1, LRRC41, KPNA6, CANX, JADE1, BCKDK, PTPRH, MBD3, ECE1, TTC38,
PRR4, WASHC2C, AHCYL1, ANXA11, NOLC1, TANGO6, STX3, RPL26L1, POLE, IRX4, FZD1, ZNF880, AGO2, TMEM121B, DAPP1, LTN1, AK6, TNFRSF8, FCGRT, UBE2F-SCLY, ADRM1, AGFG2, SCN1B, SRRM1, FAAH,
CRIP2, TMCC2, CMC4, RBM45, RFESD, ARHGEF1, SEC14L1, ABHD2, YBX3, RBBP9, SUSD4, TUBB4B, IRF9, ITGB1BP1, PPP1CA, GALNT11, SEC13, SOX13, CENPS, PTPRF, CENPE, VEZT, MTBP, ETV4, KIFBP,
EP400P1, PTPA, SLC11A2, CREB5, ZBTB17, SUSD1, RHOU, PLEKHM3, PSTK, NUBP1, NDST2, MATCAP2, LIMD1, ART5, LRPAP1, MRPS16, HDAC2, KLHDC9, STX6, MTARC1, KANSL1, SYNPO, MTCL1, LCN15, IFT38,
IL15RA, ARL1, CDON, POT1, CLDN6, BMF, BPTF, FARP1, PCID2, ZNF644, NSA2, GPR161, CALM1, CALD1, SMARCAL1, THADA, TAF3, LCORL, AXL, INTS14, EIF4EBP2, TGFB3, ZNF276, INTS6, SUMF1,
BACE2, HDAC6, CPSF2, TAX1BP3, CPEB3, VARS1, KREMEN1, RAB37, C19orf53, DNAJC25, PRPF18, ACTR8, HSD17B12, R3HCC1, RESF1, ZFP14, MASTL, TENM3, NR2F2, GPRIN1, PTPN12, NAGLU, NLRC5, PRELID2, KDM8,
ZNF302, EDC3, IFTAP, INO80C, DRC9, ENPP1, EGLN2, NIBAN3, IKBKG, NBPF12, RRAGC, VCPKMT, ANKRD36B, NUDC, PTOV1, EXD3, ZNF212, AARS2, CPS1, FGFRL1, GATA3, SH3GLB2, ACAP3, LRCH4, TBC1D24,
SSU72, CHLSN, MED4, MYNN, C11orf68, PBRM1, MITF, TLCD5, SUPT5H, HIPK1, ZNF444, MYO5C, FGD6, HOXC13, STOML1, PPP4R3A, CDC42EP4, LUZP1, RNASEK-C17orf49, MTMR9, RNPS1, STX18, APTX, C12orf43, ROR1,
MICU1, DTX3, CCT7, PCDH8, MCL1, HPSE, ABHD16A, ARMC10, HOXC4, LIN54, ASPSCR1, KLF6, NECTIN3, INTS12, SLC38A12, RPS4X, B3GALNT2, SLC15A4, CCNE1, NECAB3, HAUS1, MARCHF5, GNB1, KCNK10, PLA2G4C,
CHCHD3, SPHK2, NR2F6, LYRM2, NUPR1, PSMG3, MPND, NICOL1, ABCA5, DAO, TRAPPC3, ADNP2, NPTX2, MRPS23, SLC35E2A, DNAJB1, GABPB2, HNRNPA1, DZIP1L, MCCC2, HMCN1, GBA1, ERBB3, HAPSTR1, DENND2B,
MPHOSPH10, ATXN7L1, B3GNT3, PRTFDC1, LYST, ANKRD1, PDZD2, VEPH1, DAG1, UBE3B, ALKBH2, SNAPC2, DUSP5, ERICH1, KIAA0586, TRMU, CETN3, DBNDD1, IL6R, PEDS1, NR2C1, RTL6, HOXB5, ZBED3, RBBP5,
APBA3, ACADM, RHOBTB3, TMED7, APPL1, VAV3, TSLIG3B, PTMS, SYNDIG1, UQCC6, MORC2, TCEANC, PTGFRN, STAT1, PARP6, DERL1, HMGN1, FBF1, CDC25C, ICMT, MCC, VPS35L, NRF1, CPSF3, IER5L,
JAM3, FYRD1, SH3GLB1, ZFHX3, SOHLH2, TWF1, HAUS5, PPFIA3, ABHD13, DELE1, DNAJC11, KMT5B, ARHGEF7, TBL3, WDR70, STUB1, ACAT2, C3orf52, UBE2R2, TERF1, ACAD10, HJURP, ARHGEF19, SPAG8, EIF2AK4,
CHGB, PUSL1, BAG5, FMO4, FKBP5, PRPSAP1, SHKBP1, WIPF2, MGAT5B, METTL15, PRMT5, LIG4, INPP5B, NFIB, WDCP, WDR5B, CACUL1, ILRUN, CHMP1A, CP, PTPN21, MCM7, FASTKD5, MAP2K7, SLC19A1,
NREP, MRPL33, MRO, LRRC59, TAS2R14, SPATA24, RAB3IL1, ARAP1, ADAMTS3, H3-3A, RAB39B, MCFD2, GTF2B, PPP1R12C, ADRA1A, FZD9, IFT25, GFRA2, BRD3OS, FBXW8, KBTBD4, CCDC169, MARCHF7, NDUFA2, NECTIN2,
ODAD4, MLLT1, HELZ2, SPOCD1, B3GALT6, EDEM1, NR1H3, NDUFC2, SEPTIN1, ANKRD34B, ITGB1, TNS2, PRRT4, MMP15, BTK, GPT2, CAMK2N1, AMPH, KIF2A, PABIR3, VEGFA, ZC3H12C, ANKRD24, CCDC159, PROZ,
DACH1, ANP32B, SSR1, RNF220, SULT2B1, NEO1, SNRPB2, NDUFA13, SELENOW, CREM, MAF1, CCAR2, EEF1E1-BLOC1S5, TBC1D16, POLR2M, TRIM46, SAAL1, PCBP3, C15orf61, FLT3LG, CEP76, SCYL3, SMARCD3, LEMD3, GRK4,
FAM20B, PARP16, C8G, VRK3, TP53TG5, PEX19, SNRPA, OMA1, RRM1, ZNF493, SIRT6, KLC4, KCNC1, FRRS1, TICAM2, ZFAND2B, SYT14, PRPF40B, GDF9, YIPF2, CNIH4, ZNF385B, ZNF596, CABLES2, CTSA,
OLFM1, ADGRF4, KLHL32, WIPI2, PAK1IP1, GARS1, CSAD, MOB3A, MYBPHL, NUP107, CHTF8, MTERF4, AKIRIN2, ANGEL1, DEPDC1B, LGALS12, PLCXD1, EHD1, ZC3H7A, OTULIN, TYW5, TAS1R1, CCT8, GNAO1, LARGE2,
HRCT1, SSBP3, GORASP2, NARS2, PLIN3, DPYSL2, HROB, MTERF1, ZNF780A, MED15, STEAP2, POLR1H, HELZ, GOSR1, DLG4, DUSP18, TANGO2, KMT5A, RUNX1, RUBCN, PBX1, MRPL13, CACFD1, BCKDHA, CCN1,
MAPK4, GCLC, RINT1, VANGL1, PGBD2, SH3RF2, EYA1, AOPEP, GLS, TNPO1, SPINT2, SOX8, TTI1, NR2C2, ZNF501, ADGRG6, SLTM, IGSF9, TECPR1, UBE2N, C1QBP, CRADD, PNRC1, TRABD2B, KLHL12,
HTD2, SLC36A4, GTF2H3, TAF11, MAP4K1, MRPL45, TSLIG3C, RCAN2, ZNF646, PRKCI, NOTCH2NLA, SSNA1, GNE, DTNA, GBE1, ANXA2, ACTMAP, TCTN3, SHC4, EHBP1, NR4A1, CFAP206, PHRF1, RAB11FIP3, SEC22B,
ISG20L2, CWF19L1, MMP25, SLC24A4, PPP2CB, DNAJC21, MRPS31, PALD1, EPM2A, SPAG9, POLDIP2, KCNC3, FAM228B, LTBP4, UBXN1, SLC7A11, NEXN, DEDD2, BMAL2, BRD2, TMEM127, TMEM105, P3H2, CIAPIN1, FBXL5,
NEURL2, ITSN2, GLIPR1L1, BFSP1, FYTTD1, AHCY, DCP1A, SDHAF3, AJUBA, MAPK8, ETFRF1, GPN2, TOP3B, FRMD4B, EPB41L2, IRF2BP2, PTPN13, DEPP1, BICRA, TRMT2A, ITGA7, TSN, CORO2A, PAXBP1, KIAA1586,
ZNF148, PRKAG2, PRUNE1, CNOT6L, CCN2, ZNF223, COA5, ZNF827, CCDC107, LRRC42, PAXX, PABPN1, PCSK2, DDX51, MOB4, BCL2L2, E4F1, SNX15, IQCH, NAPRT, MTG1, NOM1, APBB3, ZNF48, ATAD3A,
SIPA1L1, SYPL1, STRA6, PGM3, POLD1, CHTF18, HOOK1, STAU1, FNTB, OCIAD2, ZNF335, LIFR, TRUB1, CFAP410, SFSWAP, PASK, TRDMT1, ELP3, STX16, RAD51C, YTHDC1, POLH, GALNT12, ACBD4, CMBL,
PCBP4, MRPS24, NDUFC1, FILIP1, ARF1, MECOM, ADAMTS1, ZSCAN12, NPAS3, SKIDA1, KCNIP2, PHC3, FTCDNL1, MAPK6, PDXDC1, FAM43A, GPR107, POC1B-GALNT4, TMEM35B, AOAH, PHIP, AMBRA1, SIRT4, SH2B3, NCBP1,
WDR36, FANK1, NDUFB9, SPPL3, NR2F1, CENPS-CORT, EGFR, NBPF11, ATG5, FBXL20, ZNF668, SIN3B, LIMS1, HECTD1, FRAT2, IARS1, RPRD1B, VPS54, ARHGEF37, DCUN1D2, INPPL1, NF1, WDHD1, SMIM10L2A, RPL36A,
MXD4, LENG8, PLD1, DPF1, NVL, MAP2K5, LAS1L, CCDC14, SMAD7, YAE1, TMEM255A, GSE1, HACD3, GID4, HEMK1, UBE2E1, SUDS3, PGS1, ZNF18, GFM1, TBPL1, POLR2C, TRIP4, PPIL4, COL4A6,
DCLRE1C, RB1, THOC2, PLS1, EMP3, MIS12, EHHADH, PAM, STAP2, CCBE1, KRT8, TXNRD1, HNRNPUL1, STPG1, HOXA13, MADD, EXOC2, TCHP, GNB2, SFXN5, PEX13, HLA-DMA, MSX2, HNRNPH2, CNOT10,
P4HTM, TLK2, BRPF1, GARIN5A, MAT2A, MEX3C, TM9SF4, NACAD, BEST3, VAT1, NEK9, LSM8, EIF2AK3, TMEM128, CCDC97, PTX3, TATDN2, NPM1, CADM1, LIN9, ERCC5, ZKSCAN8, PPP4R3B, DNAAF5, ARHGAP45,
RAB40C, RPAP1, COX4I1, ISOC1, IMPDH2, LTBP1, CORO7-PAM16, DNAJC19, KCNQ4, TSKU, CHDH, CPTP, CCDC25, RDX, SRCAP, ADAP2, MAGI1, TOM1L2, MEIS2, OBSL1, PURG, CACNA1D, SLCO3A1, USP22, DTX4,
NPM3, STK32C, SGO2, FAM110A, AAR2, SNRNP27, UGGT1, MCF2L, GSTCD, SLC9A7, EIF4G3, LMBR1, TEF, KMT2B, NAE1, ZNF510, MAFF, KCTD10, POU6F2, ZNF526, PRC1, NDUFB2, UBE2A, ODAD3, TXNDC15,
ETFB, BCAS3, HSPE1-MOB4, RPS23, RGS12, LYPLAL1, PBX2, TAB3, MFSD1, RCOR1, BMP4, AKAP12, EXOSC5, MSRB2, FBXL14, IL10RA, OGT, H1-10, HUS1, BRD10, CACNB3, USP6NL, EPB41L4B, KLHL20, KIFC2,
DNAJB7, SLC35A4, SBK1, GINS3, TUBGCP6, NEMP1, SEMA5B, CIAO3, ORC4, CDKL4, RPS16, NUDT19, LUC7L, SPOCK2, PDXK, LPAR3, MVK, BLOC1S1, CDC42BPA, SCN3B, MARK4, PRKCSH, NME5, DCLK1, PRKAR2B,
DCAF15, NUDCD3, MACF1, KBTBD2, NECTIN1, TMEM138, XPC, CORO1A, RHOQ, CAPNS1, DIABLO, TIMM17B, CCT2, RAD17, COQ10A, NXT2, SLC25A12, EMC10, PTP4A1, PYCR2, PUM1, SEPTIN9, GATB, CAMK4, FBXL3,
ZFP36, MEMO1, XYLT2, ZFP69, SLBP, TCF4, PRPS2, CBX2, GTSF1, MRPL54, GLTPD2, EXOC3L1, BMP1, SPOP, SAMD4A, SLC17A5, CLCN3, LLGL2, VMP1, HOXD10, PLAU, MCRS1, PPP4R1, RAD9A, RAD51D,
UBE2H, PNP, PURB, RBKS, VIRMA, BLZF1, COIL, MCM3, ZNF268, SNX29, MST1, DLX4, CIMIP5, NRG2, LHX2, CYCS, USP3, TERF2, SYTL2, LRRC40, CMTM4, CFAP43, PABPC1, LRTOMT, XXYLT1,
ZBTB22, TBCD, ARVCF, POC5, TLE5, ABCD3, LGALS1, SLC7A6, DLST, NEURL1, PWWP3A, DOCK11, EXOSC2, SNX25, CREB1, PRNP, DCXR, RAB2B, SLC38A7, DNAI7, SLU7, DNAJC18, COMMD4, ZNF114, PRADC1,
ACTR3, RAB29, ZNF284, FUS, GET4, MBTPS2, STRN, PRKACB, VPS9D1, BRD7, MAML3, MAOA, RNF214, CFAP20, NIT1, HELLS, EML2, ADAMTS15, FBXW5, CYP27A1, RYBP, WDR91, BDNF, GUCD1, PPP1R3E,
RIN3, ENDOV, ELMO1, RGS16, MRPL2, TBC1D19, PSMD1, COA6, SLC16A13, GTF3C5, MLF2, DIAPH1, NOL9, TGIF1, CCDC88B, RTN4, ZNF197, NDUFC2-KCTD14, SLC6A8, LGALS7, MTG2, MAP3K5, SEMA6D, ORMDL1, GNG5,
MZF1, NCAPD2, CRIP1, TCF7L2, STK17A, BOD1L1, ZNF383, UBR5, HOXC5, TJP3, CFAP74, NSRP1, PSMC2, MNMIP1, NDUFAF2, TMEM79, FLRT3, CNIH3, PLGRKT, EIF2B1, PARK7, FBXO31, ARL8B, PEDS1-UBE2V1, RPS6KA3,
RCL1, KRT18, TMEM248, ENC1, HEBP2, DGAT2, IQSEC1, COA8, RNF32, DUSP6, DISC1, RP9, KANK1, ABHD14B, CNPPD1, ITPR1, TSFM, MUL1, GFI1, PDZD7, DCPH1, PCNX2, LRRC75B, MAP4K5, COQ9,
CCL26, UBE3C, COL11A2, PLCE1, IST1, NLRP1, TBCA, SUZ12, ZNF740, RUNX1T1, CEP162, DDX54, LNX1, FOXL1, SPATA1, NCBP2AS2, HACD2, FAM193B, PGAP1, BDH1, UBA3, ACBD3, CADM4, PXMP2, R3HDM2,
FNTA, SOCS5, PHF21A, RHOBTB2, SOX7, ACSL3, NEUROG2, ALG1, CHST12, DRC8, PDIA5, ZCCHC2, ASPH, VPS50, ZBTB7C, ZNF608, NCBP2, KCNK1, SYVN1, FAM204A, AGBL5, SLC8A2, ZNF649, RTEL1-TNFRSF6B, APOO,
EXOSC1, GPC6, MYL6, RRAS2, RHOF, TEX10, PUM3, DYRK2, RAD54L, SPATS2L, BRAP, LRRC58, C6orf52, NELFE, SMIM10L1, VPS51, KIAA0513, YIF1B, ENTPD6, TAF4B, ENOPH1, MED6, DTD2, GREP1, MAP3K4,
PHF19, YTHDC2, MAP1LC3B, USP24, MRPL51, MCUB, EDC4, MARVELD1, GON4L, MTUS1, PICK1, DST, NOX5, AACS, C17orf58, ZBED8L, TMEM87B, NCAPH2, SIX1, SAMD11, PTDSS2, PALB2, LHX9, SKA1, TBC1D2B,
SACM1L, ODC1, SDF4, FIRRM, REEP3, MBD4, HINT1, PIGL, ATXN2L, KLF13, SPPL2A, HSPA4L, ZNF227, MDM2, FBLN1, DUS2, PDE12, KCTD7, UBE4A, GALNT13, RHBDF2, GPAT3, MTCP1, NPDC1, RNFT1,
MRPL1, RUVBL1, SPSB1, SEPTIN6, HYAL2, MICAL1, RAB11FIP4, ADGRV1, BANF1, FOXK2, NUTM1, GLRX5, CAMKK1, GLA, DAB2IP, SEH1L, TUBA4A, LMF2, FGFR3, INO80B-WBP1, DDN, DLK2, ZNF473, RPP14, E2F2,
LY6G6E, USP32, FHL1, NUB1, SRCIN1, KLHDC10, AKAP13, MRPL44, CDK2AP2, LUC7L3, KCTD3, PPP1R10, FSTL3, GMNN, KNOP1, PRPF8, PCK1, ARFGEF2, EEA1, INSM1, GGPS1, NUP133, LRP3, RPS21, CYB5R2,
PRSS53, MAIP1, COPS7B, ERCC1, ZFP30, DLC1, MRTFB, BAZ1B, SHISA5, SDHAF1, TEX14, KLHDC8A, PPP1R14C, TMEM126A, NDUFB7, ZNF367, RPL37A, DPP8, MTHFD1L, FAM124A, GPS2, ERCC8, RNASEK, ETHE1, GALK1,
LEMD2, LSS, WDFY3, NME7, ASCC1, ADGRB2, PAQR8, TBC1D4, NEIL1, LY6G6D, LRRC57, UFSP2, POC1B, MLLT3, PCLAF, RNH1, PTP4A2, GPR18, PIK3C2B, MPDU1, PITPNM2, ZDHHC16, CCDC71, MYH10, RMDN3,
EPB41L4A, CPOX, CCDC85A, COG7, NFIC, GDF11, TAF1D, NPHP3, LARP6, PRL, ST7, LRRC37A3, SPRYD4, SPC24, PML, RPL34, EPN1, SLC61A1, MAP4, RPS7, SLC37A3, SKOR2, PAOX, LRIG3, STMN3,
DDX41, SCD, ATG4C, CASZ1, WWC2, MRPS18B, CELF6, GUCY1A2, FAM149B1, TSC22D4, EEF1A2, INTS11, LRMDA, TIPE1, RABGAP1L, SLC35A3, SLC33A1, NRIP1, POLR2A, ZNF200, CALM2, TRAPPC2B, C7orf25, SAR1B, DERPC,
SREBF2, SELENBP1, CPNE6, ZNF286A, CCDC157, SLC4A8, STUM, POP5, PHYHIP, MYPN, WSCD1, DLL4, TAF10, POLR2K, PSMC3, TAF9, POLM, PHF20, EIF1AD, WDR26, SNX30, LIG3, METTL9, SART3, PLEC,
TGOLN2, GMPR, PLAT, PALS2, KDM1B, CEACAM7, DNAAF3, FBXO34, NAGPA, ABHD12, TMEM260, TIAM1, MRPS28, PDK1, ATG4B, PMP22, NDUFA10, H2AZ1, NUS1, RAI14, HTR3B, ZNF609, CEP112, ZNF382, SRD5A3,
CCNJL, BRIP1, ZNF202, ESYT2, KNL1, CDIP1, TLR5, CEBPG, ZNF282, NCAM1, ARRDC3, MRPL22, SOWAHC, BBS2, ZBTB45, CCNB3, PTCH1, GOT2, SLC44A1, ARHGAP1, ZBTB4, COL1A1, IGF2BP1, COL17A1, SYT7,
ZNF394, CCL4, THAP3, PANK3, PTPDC1, WAS, KLRK1, NPRL3, TXNL1, TFCP2, NAT9, GPATCH3, VPS25, BMPR1B, CLDND2, FAM13A, STAM2, C17orf75, EAPP, COL4A5, DPP9, MKRN3, PPP1R14B, ZNF165, TCF7L1,
KRABD3, ATPAF2, BACH1, ZMIZ1, APPBP2, CLUL1, TOX4, ADGRL2, NUAK1, ODAD2, KANSL3, EPB41L1, MEF2A, CDC16, CDIN1, PTTG1, CLPTM1, APOBEC3B, TMEM25, CCNDBP1, GJC1, CD47, ASXL3, BCL7A, TAF5L,
LARP1B, TRAPPC6B, ARHGAP11B, PHB1, LSG1, CDK7, NUP188, CDK18, CBX5, HDAC5, MAGT1, SMPDL3B, NAA60, NEUROG1, GTF3C3, UBE2F, TSSK6, TMEM150B, RNF13, KPNB1, PPP1R35, CCDC112, RNASEH2C, MTO1, TRIM2,
CTNNA1, IGF2BP3, ZDHHC5, RPS6KA1, RBM28, ZER1, CALCOCO1, MXI1, SIVA1, PPCDC, TRIP10, HSPA9, ALG10B, BRCC3, TMBIM4, AGGF1, UBA5, HEXA, PER2, GPNMB, VPS72, CBX4, TM9SF1, EPB41L3, WDR24,
CPLX1, RABEP1, TLL2, DYNLRB2, SNRPE, UPP2, SGF29, ZNF30, ZSWIM8, USP30, AZIN1, STEEP1, PHLDB2, COX17, APRT, SHARPIN, DYNC1I2, TECR, FANCD2, RPLP0, NBEA, SLC18A1, PFKM, ECI2, RNF123,
FAM53C, RPL36, STAT3, METTL18, IFT46, TGM2, PATZ1, MARCHF9, LRRC28, DSTN, SCRIB, ZNF682, TDRKH, TPM1, ESYT1, LRRC4, CCDC86, SLC12A4, BOC, TNPO2, CMTM3, EEFSEC, RAB10, SDC3, RPA3,
ICE2, PLEKHM1, FAM156A, CARHSP1, MRPL28, TMEM217, AAGAB, NXPH1, SCG3, DISP3, TPM4, H1-4, AMOTL2, RRM2, ACOX2, SIDT2, NDUFAB1, UBAC2, SYMPK, ZNF639, ATP5MC3, CORO7, STX11, BEX4, IL17RB,
MIS18A, BORCS7-ASMT, EI24, ELAVL2, KLF16, METAP1, TGFBI, AP1S1, C1QTNF6, SEPTIN10, CDIPT, CPAMD8, SNAI1, CLASP2, BCAR1, HSPE1, AP4M1, MOCS1, DNAJC24, DRAP1, MYOM2, RBPMS, JPT1, AVPR1B, MINDY1,
C1GALT1C1, ZSCAN31, MSI2, CSRP2, TJP1, NELFA, CPZ, AHDC1, EIF2B3, NKIRAS2, APOD, LRFN2, TTC39C, CBFA2T2, SPIRE1, RAB6B, DICER1, TNRC6B, KRR1, MBD6, TTC23L, FAAP20, TRIM33, VWA8, MTCH2,
SYCE3, TMEM179B, EXTL3, CTSB, DNAJC28, PPP1R7, NECAP2, MAPK10, SMIM10, MICALL1, RYR2, ABL1, CDC37, WDR45B, DAB1, ADAT2, SLC16A6, PPP2R3B, CYP46A1, ZNF180, LDLR, LEF1, MAGOHB, BAG2, AP1B1,
SMARCA4, FRMPD2, H4C1, FAM3C, G0S2, MYOF, TAB2, ZMYM2, WDR11, DUS1L, PREP, TIMM9, SOCS4, VWA7, ZNF217, ZNF706, MAP3K3, CAPZA2, KAT2B, C2orf92, KDM1A, PAPOLA, RNF43, TNK2, RWDD1,
PPP3CB, UBXN6, HBP1, COL6A1, CRELD1, HOXA3, NUMBL, TAFAZZIN, CDC42EP1, GALNT2, LMF1, CFAP36, TNNT1, FITM2, INTS1, SLC26A11, PAFAH2, HOXB9, ASH2L, ARRB1, EHMT1, EFNA5, ZNF850, PTDSS1, CUEDC2,
YPEL3, TARBP2, TCEA2, TXNDC5, PPM1B, XTBD1, SLC5A3, NOTCH2, PDE11A, TSHZ2, WDR47, TMEM167B, UBE2K, LRRC27, ZNF445, JOSD2, PCIF1, ACTB, AGRN, EPS15L1, GRN, VAMP2, TUBGCP5, PABPC1L, RHOT1,
EMC3, PINK1, OXCT1, OGDH, CCNC, VKORC1L1, NYAP1, CFAP77, TMEM170A, NADK, TMEM95, ANKLE2, COX16, ASB6, FAM222B, COMMD2, FMR1, HMGCR, GPR85, MYO18A, PKD1, VTN, RASSF2, MAP7D1, CCDC124,
PDCD7, SEC14L2, POLR1D, EIF2B5, HGH1, RPS6KL1, ZNF846, DENND5A, YJU2, GEMIN4, TNRC6A, PELI1, GID8, WSB2, NBPF19, DNAJB5, MTRF1, PHYHD1, TMBIM6, GFRA3, COPB2, RSPH14, KIAA2013, AHSA2P, AGA,
SNX8, CLPB, CDK5RAP1, TSHZ3, NOP56, NFIA, CHID1, RMND1, TSR1, PHF3, TAF1B, PTPRB, SKIC2, CFAP61, CSK, ZNF26, LMNA, ULK3, SLC30A10, MDP1, LETMD1, EIF4A2, PCBP2, HOOK2, LRRN4,
ZNF487, THSD4, SMIM10L2B, AUTS2, SNTB1, ERAL1, STYX, TCFL5, ETS1, DNM1, ATAD2, PPA1, STOX1, ZC3H15, THRB, LRRC49, APC2, MASP1, SYCN, TOP2B, BBX, CAMTA2, TRIM47, KMT5C, VTI1B,
SLC27A5, LACTB, EMC1, RRBP1, MTF2, TPMT, PCK2, DECR2, MGAT1, ARB2A, FBXL13, FAM174C, GZF1, TIPIN, LRRC71, PDE6D, PCED1A, NRBP1, SDHD, GDAP1, PLAAT1, LRRC8D, LINC03040, PKD1L2, HSPBP1,
PSMF1, ATP6V1C1, TIAM2, NUCLEOLIN, AQP4, MCEE, ATP13A1, PLEKHG3, UBL4A, NDUFAF1, ATAD3B, TAOK1, CRLF3, EIF3E, TRAPPC2, STXBP3, PIGO, SMAD2, PELI3, COA1, EXOSC6, CEP131, CBFB, ABHD14A-ACY1, CDC42,
DDHD2, PRKCE, KIF3B, PFN4, ARMH4, ISLR2, COLGALT2, TPK1, RPL15, VPS16, EIF2D, PTTG1IP, TYMS, PAWR, SAXO5, FOSL2, RFTN1, GPHRA, YME1L1, GRIPAP1, TRIAP1, KGD4, BORCS7, AIG1, GNL3,
RAB5IF, TES, MRPL39, TLE4, ZFP1, COX7A2, SYCP2L, MYO10, CELSR2, RPUSD1, FYN, CYP2E1, IK, NOC4L, ZSCAN26, VPS11, RANBP1, FTL, MEF2B, ZNF280C, MAPKAPK5, N4BP2L1, PARN, CAMLG, TXNIP,
FOXP1, ATF3, S100A2, SLC9D1, MTX2, PDHX, CSTPP1, TBC1D8B, NOSIP, BORCS8, ZCCHC24, IMP3, ADSS2, SLC29A1, NEDD4L, SLC60A1, CLU, CIZ1, ACTN1, IGF2R, HPS4, BDP1, UBAP1L, NCOA7, MYH11,
NDRG2, DESI2, ZBED4, SMAD1, CFAP96, VMA12, ANP32E, NME2, CCNG2, FIBCD1, TLE6, SIX2, PLCXD2, TACC3, PHF12, AARSD1, P4HA3, LDB3, HEXIM1, ERBIN, SYNM, TBC1D1, MAN2B2, ADIPOR1, NOG,
PIH1D2, EZR, PPP1R16A, MEF2C, FOCAD, CTNNBL1, ERLN, LRPPRC, C20orf141, BAZ2A, ZC3H10, ABR, PAK1, C6orf58, CALM3, SLMAP, SRSF11, LRFN4, DYNC2I2, ATP1A1, VANGL2, MBD5, UQCC4, DOLK, ZNF461,
TRIB3, LRRC4B, FXYD2, COP1, GTPBP2, DENND2A, ALKBH3, SF3A1, TLK1, ETV2, EVI5, GSTO1, ATP5F1A, MAGI2, RPRD1A, SMCO4, NCOR2, GALK2, GET3, PGM2, THAP4, EEF1E1, YWHAH, ERVK3-1, NOXA1,
TTLL7, TMEM87A, CCM2, PAFAH1B1, CCDC192, SNAP47, MED9, CGRRF1, HOXB3, NKAIN1, MTIF2, TRIM36, ATL1, ZNF225, DYNC2I1, KRTCAP2, AP1G1, BLCAP, MMS22L, DHRSX, SARM1, SPATA33, ANGPTL2, IQCC, BIRC3,
ZDHHC23, MIGA2, PMS1, SOAT1, RPL36A-HNRNPH2, ACVR1, EVA1B, PDLIM5, CGA, BNIP3L, TACO1, INHA, NHERF2, YTHDF1, CUL2, HNRNPF, SRA1, BKGD, PINX1, USP40, PCSK1N, MSANTD3, HNRNPDL, DCTN5, CDC6,
HLCS, ARID4B, PEX14, KCTD2, PDF, TBC1D15, PFDN4, MED12L, NELFB, TAF13, CD55, LRWD1, GALNTL5, CCNI, NEK1, STAT6, ZNF230, POLR2J, UTP4, MTARC2, MYB, MGST1, TTC9, WDR62, EIF4E2,
RERE, RPL18, GJA3, MAZ, POLR1F, STK3, OSBPL7, SLC24A1, NXN, FAM241B, MGST2, PCMTD2, IQGAP3, GEMIN7, CLIP1, SGSM1, ZNF687, LRP1, ZNF521, TPRG1, CD81, PIMREG, CASP3, ENDOU, GRPEL2,
PHF21B, PSMB7, ELAVL1, POLE4, ZNHIT3, PDIK1L, ECD, CRAMP1, SLC6A12, NKAPD1, LAMB2, HLA-DQA1, CRACR2B, STK11, DNAJC6, ELOVL6, TST, HPS3, VMAC, DCAF12, LTBP3, RAB35, FAIM, MICAL2, NEMP2,
TMEM132A, MCOLN3, PEX3, THEM6, CARMIL2, SYNPO2, KITLG, ADSL, TMEM18, NBL1, KCND1, SGK3, SYCE2, LEAP2, C14orf93, LATS1, CNN3, OSBPL10, TMCC3, GFM2, STARD10, PRRG2, HAND2, RFT1, ZBTB8A,
SALL2, MYL6B, ZNF76, PREX2, JMJD4, BABAM2, ENTPD2, THAP8, CCDC174, ATP6AP1L, SOCS1, KDM5C, MAP3K13, STOX2, ENTPD4, DONSON, FNDC3B, CARNMT1, TNS1, MYCBP2, CMC2, PRKRIP1, PRIMPOL, NOL12, TMEM37,
MRPL42, ZNF696, GANC, U2AF2, NEK2, SPTAN1, TTC23, PFKL, QRFPR, FHAD1, SPTLC1, AP3M2, RITA1, GPR108, GRAMD1B, NSFL1C, ZNF860, EFCAB10, COMMD9, TMEM141, IQCK, SUPV3L1, ACBD7, CDC42SE1, TEFM,
ARHGEF2, LDB1, EXOSC3, TFDP1, GATAD2A, NMT2, SLC12A8, INSIG1, HUNK, HOXD11, RNF11, NDUFB1, RNF217, PRKRA, STXBP5L, HIVEP3, DPM3, VEZF1, ZNF555, PUS10, DBNDD2, NOP53, ACTBL2, RMC1, GPCPD1,
TEDC1, POGLUT3, GTPBP3, MED30, OCC1, PPP4C, NOL11, UBR2, TMC7, PIAS4, B3GNT4, SCAMP2, MAPK1, ASPHD2, IL11RA, TTC4, FRAT1, KCNJ11, TIPRL, EMC6, BCL3, PPARGC1A, GCHFR, SNX24, BMS1,
RAB26, MFF, CCT6B, ALDH1A2, ICA1L, TIMM29, USP54, OTUD4, RUVBL2, CCDC194, SLC39A3, LDHA, HDLBP, ABCA3, EFHC1, ABCA4, ABCB9, LGI4, RPL19, RTEL1, BAALC, PCDH18, ACTR1B, UTP6, PTBP1,
PCBD1, NAA80, PKIB, INO80B, GATC, OSBP2, ZNF574, P3H3, SPAG4, CBX7, CRELD2, SIK3, MYCL, GEMIN8, CASC3, CARD10, KLC1, TCP11L2, LONP2, LIMA1, PLCB4, TDP1, DRG2, LRRFIP2, CLK3,
USP53, TRIM24, STX16-NPEPL1, FAXDC2, OSBPL9, MSANTD2, OAT, MAD1L1, HAUS2, PKNOX1, SLC9A1, ADPRS, MRTO4, GEMIN5, SLC22A11, CORO1C, PHKG2, NAP1L4, FOXD1, ST3GAL3, TTLL11, ATP9B, SNRPD3, IL6ST, ZSCAN25,
RBM42, EID2B, CNOT6, NDUFA12, MCU, UQCRQ, EGLN3, GMEB2, CHEK1, IZUMO4, BPIFC, ELOA, EBP, CENPK, TGFBR3, UBE2I, APIP, ZFHX4, LENEP, STIM1, RCE1, PNCK, NSMF, EMC8, AHCYL2,
LYSET, PTGER2, C1orf53, BMI1, NXNL2, SELENOH, CLINT1, ZNF408, HSPD1, RPL26, SLC22A5, NBPF15, GLI3, TBC1D25, PROCA1, ITGB5, MAN2A1, PECR, DHX40, GRIN3B, TIMM8B, LANCL2, NOP14, POLE2, GTPBP1,
DNAJC25-GNG10, SLC36A1, CZIB, MYO3A, MYL12B, RPL22, GINS4, ANAPC2, ZNF599, ZNF821, WRN, ZNF554, PLD6, RHBDD2, SARNP, DOC2A, MTMR14, URI1, EMB, NCOA4, LRP11, DNAJB2, MPST, KCNB1, ARHGAP28,
LY6K, UNC93B1, QTRT1, MTCL3, BRI3, CABP1, OSMR, STARD4, MARCHF8, FAM107B, NMRAL1, GNAL, RWDD2A, CRHR1, NRDC, NOP10, RHBDF1, ARHGAP24, BRF2, CTNNB1, TVP23B, ASPHD1, MAP2K2, ADNP, ZNF641,
SERTAD4, PDLIM1, TMEM169, COQ3, FAAP100, NBPF9, NLE1, U2SURP, ABRACL, FGF1, DLAT, SF3A3, FANCE, PCSK7, HDAC8, ZNF839, HYAL3, HMGA2, NR3C1, RNF19A, WT1, TENT4A, MAST4, BSDC1, DDX1,
LPCAT4, SMS, DNAJC2, OLFM2, SVOP, ASAH1, KLHL17, MN1, FBXO27, PRRX2, SSH1, TMEM41A, C10orf143, KRT7, ANKFY1, CSNK1E, RPS3, COPS2, CYB561A3, ORMDL2, JMJD1C, TBC1D5, PPP2R5C, AKNA
